GO term: positive regulation of endothelial cell chemotaxis by VEGF-activated vascular endothelial growth factor receptor signaling pathway
Species: Macaca mulatta
Database: Gene Ontology annotations
Description: The series of molecular signals initiated by the binding of a vascular endothelial growth factor (VEGF) to its receptor on the surface of a cell, which activates or increases the frequency, rate or extent of endothelial cell chemotaxis.
Identifier: GO:0038033
Synonyms: positive regulation of endothelial cell chemotaxis by VEGF-activated vascular endothelial growth factor receptor signalling pathway; positive regulation of endothelial cell chemotaxis by VEGF/VEGFR signaling pathway; VEGF-VEGFR-induced endothelial cell chemotaxis
Parent terms: is a positive regulation of cell migration by vascular endothelial growth factor signaling pathway; is a vascular endothelial growth factor receptor signaling pathway; is a positive regulation of endothelial cell chemotaxis
Aspect: biological process
Evidence codes: IEA electronic annotation

Genes annotated directly (1):
- VEGFA (vascular endothelial growth factor A): involved in, IEA
